Organism: Drosophila melanogaster
Source: Alliance of Genome Resources curated wild-type expression

Genes expressed here (1):
- fru (fruitless): (adult stage, in situ reporter) PMID:24183665

Further genes annotated to more specific terms (8):
unc-4, shakB, shot, futsch, Toll-6, kay, cac, VGlut

Structure: flight muscle motor neuron
Any motor neuron (FBbt:00005123) that sends synaptic output to some flight muscle cell (FBbt:00003360).
Identifier: FBbt:00047247
Synonyms: wing MN; wing motoneuron; wing motor neuron; wing muscle motor neuron
Parent terms: is a adult motor neuron; is a adult VNC neuron
Child terms with annotated genes: indirect flight muscle motor neuron (9); flight control muscle motor neuron (3)
